# GOMF_CERAMIDE_1_PHOSPHATE_TRANSFER_ACTIVITY

Organism: Homo sapiens
Source: MSigDB 2026.2.Hs, GO molecular function

ceramide 1-phosphate transfer activity

Members (7):
CERT1, CPTP, GLTP, GLTPD2, MTTP, PLEKHA8, PLEKHA8P1

Exact source: GO:1902388
